# PMC6077722-pnas.1722617115.sd09.xlsx-specific Ess CSK-Genes CSK

Organism: Homo sapiens
Source: Enrichr library Rummagene kinases
Set type: gene sets mined from supplementary tables of open-access papers
Resource: https://rummagene.com/

Genes (782):
ABCB5 ABCF3 ABCG2 ABITRAM ABRACL ACAD8 ACCSL ACER3 ACOXL ADAM10 ADAM28 ADAMTS18 ADCYAP1R1 ADGRL4 ADK AEBP2 AFF2 AFMID AGFG1 AHR AHSG AKAP7 AKAP9 AKR1C1 AKR1C2
AKR1C3 AKR1C4 AKT1 ALDH6A1 ALDH7A1 ALKBH3 ALPK2 AMOT AMPD3 ANGPTL3 ANKHD1 ANKHD1-EIF4EBP3 ANKRD13A ANKRD28 ANKRD40 ANO10 ANO5 AP4E1 APLNR APOBEC1 APOH APPBP2 ARF5 ARFIP2 ARHGAP10
ARHGAP26 ARHGDIA ARHGEF12 ARL14 ARMC1 ARNT ARRDC1 ARV1 ATAD2 ATAD3A ATAD3B ATAD3C ATF6 ATF7IP ATP11B ATP11C ATP1A4 ATP1B4 ATP5MC1 ATP6V0A1 ATP8B1 ATXN1L AURKC AVL9 AXDND1
BAG5 BAZ2B BBS2 BBS5 BCL2L11 BICC1 BMPR1B BPIFA3 C1QC C5 CA11 CACNG1 CACUL1 CAMK1 CAMK2A CAPN2 CAPN3 CARHSP1 CARMIL3 CASP4 CASP5 CASP6 CASQ1 CAST CATSPER2
CC2D2B CCDC169 CCDC172 CCDC30 CCDC6 CCDC7 CCDC83 CCDC90B CCR4 CD300LF CD3D CD80 CDC14A CDH19 CDK11A CDK11B CELF3 CEP112 CEP126 CEP128 CEP290 CEP41 CEP78 CETN2 CFAP68
CFI CFTR CHD2 CHEK2 CHIA CHIC2 CHMP4C CHN1 CHRNA1 CHRNB3 CKAP2L CLEC1A CLMP CLOCK CLPX CMTM3 CMTM6 CMYA5 CNGB1 CNTN6 CNTRL COL11A1 COL25A1 COLEC10 COMMD1
COX19 CPEB2 CPN2 CRYGS CRYZ CSNK2A2 CSTPP1 CTAGE1 CTAGE15 CTAGE4 CTAGE6 CTAGE8 CTAGE9 CTDSPL CTSE CTSH CTSO CUL5 CXCL10 CYLD CYP24A1 CYP2J2 CYRIA CYTH3 DAAM2
DAO DCAF17 DCK DCP1B DCPH1 DDHD2 DDX60 DENND2B DENND4C DENND5B DGKE DGKH DHRS7C DHX29 DISC1 DLAT DLG1 DLG2 DNAAF1 DPM2 DQX1 DRAM2 DRC4 DSE DSPP
DYDC1 DYNLT2 DZANK1 EAF2 EEF1AKMT1 EFCAB7 EFR3B EGFLAM EGR2 ELAVL4 ELMO1 ELMOD3 ELOVL3 ELOVL4 ENTPD7 EPB41L3 EPB41L4A EPC1 EPHB2 EPYC ERBB2 ERBIN ERGIC2 ERI2 ERLEC1
ERMAP ERN2 ESCO1 ESR1 ETFA ETFBKMT ETV5 EVI5 EXD2 FABP12 FAM20C FAM216B FANCL FAP FBXL2 FBXO16 FBXO3 FBXO36 FBXO4 FBXO7 FBXO8 FBXW12 FCHSD2 FETUB FGB
FGD6 FGF1 FGF8 FHIP2A FIBP FMO1 FNDC3B FOXF2 FSD2 FTO FUZ FXYD2 FYRD1 FYTTD1 GAB1 GABRA2 GABRA4 GARIN2 GAS2 GAS2L2 GATA3 GATAD1 GBE1 GCC2 GCNT4
GDPD1 GEN1 GFRA3 GIPC2 GLG1 GLT8D2 GMFB GMNC GNB4 GNPAT GNPNAT1 GOLGA4 GOLPH3L GOLT1A GPR107 GPR160 GPRC5B GRHL2 GRIA1 GRIA4 GRIK1 GRIN1 GRSF1 GTF2A1L GXYLT1
H2AC12 H2BC26 HADHB HCN1 HECW2 HERC6 HGF HHATL HHEX HIVEP1 HMGA2 HMMR HNRNPUL2 HOGA1 HOOK1 HORMAD2 HRG HRH2 HSF2 HSPA4 HYDIN IAPP IBTK ICA1L IDE
IDO1 IFI27 IFI27L1 IFI27L2 IFT43 IFT52 IFT74 IGSF10 IGSF6 IL13RA1 IL17RD IL18R1 IL21 IL33R IL36R IL6 INA INSL3 INTS12 IQUB IRF2 IRX2 IRX5 IST1 ITFG1
ITLN1 ITLN2 ITPRID1 IVNS1ABP JAK2 KANSL1L KBTBD4 KCNH5 KCNT2 KCTD3 KDM5B KDM6A KIAA1143 KIF27 KLHL8 KRT20 KTN1 KYAT3 LACC1 LAMA2 LAMB3 LBP LCLAT1 LCN15 LEPROT
LGR5 LIMS1 LIPI LMLN LRCH3 LRRC1 LRRC42 LRRC59 LRRD1 LRRK2 LUZP2 LY6G5B LYPD6B MAGED2 MAGIX MAMDC4 MANSC4 MAPK8 MAPKAPK5 MASP1 MCM8 MCOLN2 MCOLN3 MELTF METAP1D
METTL6 MFN1 MIA2 MICU1 MID2 MINPP1 MLLT11 MMADHC MMP1 MMP8 MNDA MPZ MRPS9 MRS2 MS4A10 MS4A6A MS4A6E MSH3 MSH4 MTF2 MTM1 MTMR2 MTRF1 MUC15 MYH1
NAF1 NAGPA NCOA1 NDFIP1 NDUFA6 NDUFV2 NEBL NEK5 NEK7 NEO1 NFAM1 NLRP9 NME7 NME8 NOA1 NOL4 NOSTRIN NPAS2 NPC1 NPHP3 NPPC NRDC NTAQ1 NUDT12 NUDT13
NUDT14 NUMB NUP58 NUSAP1 OAS1 ODC1 OGN OPALIN ORAI1 OSTN OXNAD1 PADI2 PAH PAK1 PAK2 PALM2AKAP2 PALMD PAM PAN2 PAN3 PANK2 PCDH18 PCOLCE2 PDE10A PDE8A
PDZD9 PDZRN3 PFKFB2 PHACTR4 PHF20L1 PI4K2A PIBF1 PIGF PIK3C2A PIK3R1 PJA2 PKD1 PKHD1L1 PLBD1 PLCB4 PLCZ1 PLD1 PLD5 PLEKHD1 PLEKHG4 PLPP5 PLS3 PLXDC1 PNMA8A POC5
POLB POLN POU1F1 POU2F1 PP2D1 PPIB PPIL6 PPP1R14C PPP1R36 PPP2R1B PPP2R5A PPP2R5B PRDX6 PRELID2 PRICKLE2 PRKAA2 PRKAG1 PROCA1 PRRX2 PRSS16 PTBP2 PTH PTPN21 PTPRZ1 PUS10
PXDC1 PYGO1 PYHIN1 PYROXD2 R3HDM1 RAB21 RAB32 RAB3GAP2 RAB5B RABGAP1L RAD21L1 RAD9B RAG2 RALGAPA2 RALGPS1 RALGPS2 RANBP10 RAP1GDS1 RASSF3 RASSF6 RBAK RBL2 RBM20 RBM45 RBMS1
RBMS3 RDX RECQL REEP3 REG3A REG3G REP15 RGS7 RGS8 RGSL1 RIPK2 RNF121 RNF125 RNF128 RNF130 RNF145 RO60 RPE65 RPS6KA2 RRH RSRC2 RXFP1 SACK1A SAMD7 SAMD9L
SARDH SCG3 SCIN SCLT1 SCN9A SCNN1G SEC22A SEC61A2 SEMA3D SEMA3E SEMA6A SERPINB13 SERPINB7 SFXN2 SGIP1 SH2B3 SHC3 SHF SHOC1 SIT1 SLC15A4 SLC16A4 SLC16A7 SLC22A10 SLC22A2
SLC22A25 SLC22A9 SLC25A12 SLC25A13 SLC25A16 SLC25A21 SLC26A2 SLC27A2 SLC2A2 SLC30A5 SLC30A7 SLC31A2 SLC35B4 SLC35D4 SLC35G2 SLC38A1 SLC3A2 SLC41A2 SLC52A3 SLC5A4 SLC60A2 SLC6A3 SLC7A13 SLC8A1 SLC9A8
SLCO1B1 SLCO1B3 SLCO1B7 SLIRP SLITRK3 SNRK SNX10 SNX16 SNX2 SNX24 SOAT1 SOAT2 SPACDR SPAG1 SPATA22 SPATA6 SPDEF SSX2IP ST6GALNAC2 STAM STARD9 STEEP1 STK33 STOM STX3
STX6 STXBP5L SUFU SUGP2 SULT1B1 SUMO3 SUN3 SWT1 SYCE1L SYCP1 SYNC SYNE3 SYNJ2BP SYPL1 SYT14 TAFA2 TAPT1 TARBP1 TAS2R14 TBC1D12 TBC1D5 TBX19 TBX6 TBXA2R TC2N
TCEANC TCF4 TCTN3 TDP1 TDRD5 TEAD2 TEDDM1 TERF1 TET3 THAP2 THBS1 THBS3 TIGD2 TLCD5 TLE1 TLL2 TM2D3 TM4SF1 TMCO5A TMEM106B TMEM108 TMEM116 TMEM14B TMEM14C TMEM14DP
TMEM14EP TMEM184C TMEM233 TMEM248 TMEM64 TMEM87A TMEM87B TMTC1 TMX3 TMX4 TNFAIP3 TNIP3 TOM1L1 TOMM20L TOR2A TP53TG5 TPM3 TRAF5 TRIM36 TRIM69 TRIP11 TRMT11 TRPC4AP TRPC6 TRUB1
TSC22D2 TSPAN6 TTBK2 TTC13 TTC3 TTC32 TUT4 UBAP2L UBE2B UBE2E2 UBL7 UBQLN1 UBR7 UBXN1 UBXN7 UGP2 ULBP1 ULBP2 ULBP3 UNC79 UPRT USP53 USP6NL UTS2 VKORC1
VPS13B VPS26B VPS33B VPS37B VPS50 VRK2 VTI1B VWA3A VWA5A WDR31 WLS XKRX XPNPEP3 XPO4 XRRA1 XYLB YWHAH YWHAQ ZC3H14 ZC3HAV1 ZDHHC4 ZDHHC5 ZHX3 ZMYM2 ZMYND15
ZNF292 ZNF326 ZNF451 ZNF471 ZNF566 ZNF639 ZSWIM2

Study: PMC6077722
